Set: gnptg
Species: Homo sapiens
Database: Harmonizome dataset GeneRIF Biological Term Annotations
Description: N-acetylglucosamine-1-phosphate transferase, gamma subunit. This gene encodes the gamma sunbunit of the N-acetylglucosamine-1-phosphotransferase complex. This hexameric complex, composed of alpha, beta and gamma subunits, catalyzes the first step in synthesis of a mannose 6-phosphate lysosomal recognition marker. This enzyme complex is necessary for targeting of lysosomal hydrolases to the lysosome. Mutations in the gene encoding the gamma subunit have been associated with mucolipidosis IIIC, also known as mucolipidosis III gamma.[provided by RefSeq, Feb 2010] (NCBI Entrez Gene Database, 84572)
Set type: biological term
Association: gene-biological term associations from literature-supported statements describing functions of genes
Measurement: association by literature curation

Genes (5):
GNPTAB, CNTNAP2, GNPTG, FOXP2, NAGPA
